# Very-Long-Chain Acyl-CoA Dehydrogenase Deficiency (VLCAD)

Organism: Mus musculus
Source: SMPDB, Enrichment Map gene sets
Note: members projected from human orthologs

Genes (14):
- Acaa2 (acetyl-CoA acyltransferase 2)
- Acadl (acyl-Coenzyme A dehydrogenase, long-chain)
- Acadm (acyl-Coenzyme A dehydrogenase, medium chain)
- Acads (acyl-Coenzyme A dehydrogenase, short chain)
- Acadsb (acyl-Coenzyme A dehydrogenase, short/branched chain)
- Acadvl (acyl-Coenzyme A dehydrogenase, very long chain)
- Acat1 (acetyl-Coenzyme A acetyltransferase 1)
- Acsl1 (acyl-CoA synthetase long-chain family member 1)
- Cpt1a (carnitine palmitoyltransferase 1a, liver)
- Cpt2 (carnitine palmitoyltransferase 2)
- Echs1 (enoyl Coenzyme A hydratase, short chain, 1, mitochondrial)
- Gcdh (glutaryl-Coenzyme A dehydrogenase)
- Hadha (hydroxyacyl-CoA dehydrogenase trifunctional multienzyme complex subunit alpha)
- Hadhb (hydroxyacyl-CoA dehydrogenase trifunctional multienzyme complex subunit beta)

Identifier: SMP0000540
